Gene list: Congenital ptosis ORPHA:91411
Species: Homo sapiens
Database: Enrichr library Orphanet Augmented 2021
Set type: genes associated with a disease
Resource: http://www.orphadata.org/

Genes (102):
- ABI2 (abl interactor 2)
- ADAMTS3 (ADAM metallopeptidase with thrombospondin type 1 motif 3)
- ADGRL2 (adhesion G protein-coupled receptor L2)
- AKAP12 (A-kinase anchoring protein 12)
- ANK2 (ankyrin 2)
- ANO4 (anoctamin 4)
- ANTXR1 (ANTXR cell adhesion molecule 1)
- CACNA2D1 (calcium voltage-gated channel auxiliary subunit alpha2delta 1)
- CAP2 (cyclase associated actin cytoskeleton regulatory protein 2)
- CDH2 (cadherin 2)
- CDO1 (cysteine dioxygenase type 1)
- CDON (cell adhesion associated, oncogene regulated)
- CDR1 (cerebellar degeneration related 1)
- COL11A1 (collagen type XI alpha 1 chain)
- COL25A1 (collagen type XXV alpha 1 chain)
- COL4A2 (collagen type IV alpha 2 chain)
- CRMP1 (collapsin response mediator protein 1)
- CSRNP3 (cysteine and serine rich nuclear protein 3)
- CSRP2 (cysteine and glycine rich protein 2)
- DCLK1 (doublecortin like kinase 1)
- DIXDC1 (DIX domain containing 1)
- DPYSL3 (dihydropyrimidinase like 3)
- DZIP1 (DAZ interacting zinc finger protein 1)
- EDIL3 (EGF like and discoidin domains 3)
- EML1 (EMAP like 1)
- ENAH (ENAH actin regulator)
- EPHA5 (EPH receptor A5)
- ETV1 (ETS variant transcription factor 1)
- FAM13C (family with sequence similarity 13 member C)
- FAT3 (FAT atypical cadherin 3)
- FAT4 (FAT atypical cadherin 4)
- FBXL7 (F-box and leucine rich repeat protein 7)
- FERMT2 (FERM domain containing kindlin 2)
- FGF2 (fibroblast growth factor 2)
- FHOD3 (formin homology 2 domain containing 3)
- FIGN (fidgetin, microtubule severing factor)
- FLNC (filamin C)
- FNDC4 (fibronectin type III domain containing 4)
- FSTL1 (follistatin like 1)
- GJA1 (gap junction protein alpha 1)
- GLI2 (GLI family zinc finger 2)
- GLRB (glycine receptor beta)
- GPC6 (glypican 6)
- GPR161 (G protein-coupled receptor 161)
- GUCY1A2 (guanylate cyclase 1 soluble subunit alpha 2)
- HFM1 (helicase for meiosis 1)
- HSPA12A (heat shock protein family A (Hsp70) member 12A)
- ITSN1 (intersectin 1)
- KCNT2 (potassium sodium-activated channel subfamily T member 2)
- KIRREL1 (kirre like nephrin family adhesion molecule 1)
- LARP6 (La ribonucleoprotein 6, translational regulator)
- LCA5 (lebercilin LCA5)
- LIFR (LIF receptor subunit alpha)
- LRCH2 (leucine rich repeats and calponin homology domain containing 2)
- LRP1B (LDL receptor related protein 1B)
- LRP4 (LDL receptor related protein 4)
- MAGI1 (membrane associated guanylate kinase, WW and PDZ domain containing 1)
- MAP1B (microtubule associated protein 1B)
- MARK1 (microtubule affinity regulating kinase 1)
- MEGF10 (multiple EGF like domains 10)
- MID1 (midline 1)
- MMP16 (matrix metallopeptidase 16)
- MPDZ (multiple PDZ domain crumbs cell polarity complex component)
- MYH10 (myosin heavy chain 10)
- NCKAP1 (NCK associated protein 1)
- NES (nestin)
- NLGN1 (neuroligin 1)
- PARD3B (par-3 family cell polarity regulator beta)
- PCDH18 (protocadherin 18)
- PCDH19 (protocadherin 19)
- PCDH7 (protocadherin 7)
- PDE10A (phosphodiesterase 10A)
- PRKAA2 (protein kinase AMP-activated catalytic subunit alpha 2)
- PRKD1 (protein kinase D1)
- PRKG1 (protein kinase cGMP-dependent 1)
- PTPN21 (protein tyrosine phosphatase non-receptor type 21)
- PTPRD (protein tyrosine phosphatase receptor type D)
- PTPRG (protein tyrosine phosphatase receptor type G)
- PURG (purine rich element binding protein G)
- PYGO1 (pygopus family PHD finger 1)
- RASSF8 (Ras association domain family member 8)
- RBFOX2 (RNA binding fox-1 homolog 2)
- RNF150 (ring finger protein 150)
- ROBO1 (roundabout guidance receptor 1)
- ROBO2 (roundabout guidance receptor 2)
- RUNX1T1 (RUNX1 partner transcriptional co-repressor 1)
- SEMA6D (semaphorin 6D)
- SLC6A15 (solute carrier family 6 member 15)
- SLIT2 (slit guidance ligand 2)
- SMARCA1 (SNF2 related chromatin remodeling ATPase 1)
- TCEAL7 (transcription elongation factor A like 7)
- TEAD1 (TEA domain transcription factor 1)
- TENM3 (teneurin transmembrane protein 3)
- TJP1 (tight junction protein 1)
- TMEM47 (transmembrane protein 47)
- TTC28 (tetratricopeptide repeat domain 28)
- TTLL7 (tubulin tyrosine ligase like 7)
- TUSC3 (tumor suppressor candidate 3)
- WASF3 (WASP family member 3)
- WNK3 (WNK lysine deficient protein kinase 3)
- ZFHX4 (zinc finger homeobox 4)
- ZNF423 (zinc finger protein 423)
